Organism: Dictyostelium discoideum
Source: Gene Ontology annotations
Aspect: molecular function
Evidence codes: IEA electronic annotation; ISS sequence or structural similarity

Genes annotated directly (1):
- pyroxd1 (pyridine nucleotide-disulfide oxidoreductase domain-containing protein 1): enables, IEA; ISS

Genes annotated directly: enables, IEA (7):
- DDB_G0271752 (NADH:flavin oxidoreductase/NADH oxidase domain-containing protein)
- DDB_G0277969 (NADH:flavin oxidoreductase/NADH oxidase domain-containing protein)
- DDB_G0279473 (NADH:flavin oxidoreductase/NADH oxidase domain-containing protein)
- DDB_G0286923 (NADH:flavin oxidoreductase/NADH oxidase domain-containing protein)
- DDB_G0287561 (NADH:flavin oxidoreductase/NADH oxidase domain-containing protein)
- DDB_G0287765 (NADH:flavin oxidoreductase/NADH oxidase domain-containing protein)
- DDB_G0293114 (NADH:flavin oxidoreductase/NADH oxidase domain-containing protein)

Further genes annotated to more specific terms (2):
DDB_G0271884, DDB_G0288729

GO term: NADPH dehydrogenase activity
Catalysis of the reaction: NADPH + H+ + acceptor = NADP+ + reduced acceptor.
Identifier: GO:0003959
Parent terms: is a oxidoreductase activity, acting on NAD(P)H
Child terms with annotated genes: quinone reductase (NADPH) activity (1); NADPH dehydrogenase (quinone) activity (1)
